Set: regulation of cartilage development
Species: Homo sapiens
Database: Harmonizome dataset GO Biological Process Annotations 2025
Description: Any process that modulates the rate, frequency, or extent of cartilage development, the process whose specific outcome is the progression of the cartilage over time, from its formation to the mature structure. Cartilage is a connective tissue dominated by extracellular matrix containing collagen type II and large amounts of proteoglycan, particularly chondroitin sulfate. (Gene Ontology, GO_0061035)
Link: http://amigo.geneontology.org/amigo/term/GO:0061035
Set type: biological process
Association: gene-biological process associations from curated gene annotations
Measurement: association by literature curation

Genes (18):
KAT2A, MBOAT2, BMPR1B, TAPT1, MDK, SOX5, TRPS1, PTHLH, SCIN, BMP1, BMP2, WNT11, ZBTB16, BMPR2, BMP4, SOX6, SCX, SOX9
